Disease: Wieacker-Wolff syndrome
Species: Homo sapiens
Database: Alliance of Genome Resources disease annotations
Description: A syndromic X-linked intellectual disability characterized by severe intellectual deficit, microcephaly, exotropia, distal muscle wasting and low digital arches that has material basis in variation in chromosomal region Xq13-q22.
Identifier: DOID:0060815
Synonyms: contractures of feet, muscle atrophy, and oculomotor apraxia; MCS; Miles-Carpenter syndrome; Miles-Carpenter X-linked mental retardation syndrome; MRXS4; oculomotor apraxia, with congenital contractures and muscle atrophy
Parent terms: is a apraxia; is a syndromic X-linked intellectual disability; is a X-linked recessive disease; is a syndrome; is a ophthalmoplegia; is a muscular atrophy; is a Contracture
Evidence codes: IAGP association of genotype and phenotype

Associated genes (1):
- ZC4H2 (zinc finger C4H2-type containing): implicated, IAGP
